Disease: Keipert syndrome
Species: Caenorhabditis elegans
Database: Alliance of Genome Resources disease annotations
Description: A syndrome characterized by craniofacial and digital abnormalities, mild to severe congenital sensorineural hearing loss, and variable learning difficulties that has material basis in hemizygous mutation in the GPC4 gene on chromosome Xq26.2.
Identifier: DOID:0111842
Synonyms: GPC4-RELATED CONDITION; KPTS; nasodigitoacoustic syndrome
Parent terms: is a X-linked recessive disease; is a syndrome; is a Lower Extremity Deformities, Congenital; is a Deafness
Evidence codes: IEA electronic annotation

Associated genes (1):
- gpn-1 (GlyPicaN): implicated via orthology, IEA based on GPC4 (Hsa)
